Set: commissure absent WBPhenotype:0001227
Species: Caenorhabditis elegans
Database: WormEnrichr library Phenotypes WormBase 2018
Set type: genes associated with a phenotype

Genes (9):
mab-20 madd-2 rax-4 sax-3 unc-130 unc-23 unc-40 unc-51 unc-6
